Gene list: APOBEC3G
Species: Homo sapiens
Database: Harmonizome dataset Pathway Commons Protein-Protein Interactions
Description: apolipoprotein B mRNA editing enzyme, catalytic polypeptide-like 3G. This gene is a member of the cytidine deaminase gene family. It is one of seven related genes or pseudogenes found in a cluster, thought to result from gene duplication, on chromosome 22. Members of the cluster encode proteins that are structurally and functionally related to the C to U RNA-editing cytidine deaminase APOBEC1. It is thought that the proteins may be RNA editing enzymes and have roles in growth or cell cycle control. The protein encoded by this gene has been found to be a specific inhibitor of human immunodeficiency virus-1 (HIV-1) infectivity. [provided by RefSeq, Jul 2008] (NCBI Entrez Gene Database, 60489)
Link: http://www.ncbi.nlm.nih.gov/gene/60489
Set type: interacting protein
Association: protein-protein associations from low-throughput or high-throughput protein-protein interaction data
Measurement: association by data aggregation

Genes (9):
- APP (amyloid beta precursor protein)
- CBFB (core-binding factor subunit beta)
- CEBPB (CCAAT enhancer binding protein beta)
- CUL5 (cullin 5)
- HSPA4 (heat shock protein family A (Hsp70) member 4)
- PRKACA (protein kinase cAMP-activated catalytic subunit alpha)
- PTN (pleiotrophin)
- RPS27A (ribosomal protein S27a)
- UBC (ubiquitin C)
